microRNA set: positive regulation of stress granule assembly
Species: Homo sapiens
Database: miEAA, miRPathDB GO Biological process mature

microRNAs (2):
hsa-miR-1-3p, hsa-miR-23b-3p
